Organism: Homo sapiens
Source: ChEA3 tissue library, liver
Content: genes co-expressed with the factor in samples of this tissue

Co-expressed genes (300):
HOXD1, KLHL14, AC018463.5, WNK2, SEPTIN9, ETV4, FAM181A, DHRS2, LZTS2, PYCR1, S100A1, AP000351.13, EPOP, RAD1P1, CYP2W1, C20orf204, SPMIP9, SLC4A11, EIF4EBP2P1, RP11-241F15.7, SNX5, RALY, FAM171A1, CLIP2, KRT23,
ARSI, SP5, CNP, HMGA2, FGFR3, TUBB3, SOX12, HOXD4, B4GALNT4, PRMT1, ISL2, PLEKHB1, SLC25A6, TSPY5P, FERMT1, SLC4A3, DUX4L32, TLX2, PRPF6, GORASP2, CPNE1, CHPF, CTD-2575K13.6, CLCN2, PLAGL2,
SPHK1, RAI1, TMEM181, TTYH3, MAMSTR, TEX19, GAS7, EML4, PRR35, GPHA2, RAVER1, RCOR2, PLXNB3, TAS1R1, ENTPD6, ATIC, KB-1125A3.14, ALDH18A1, FOXQ1, SCAMP4, KB-1125A3.13, CHMP1A, SMARCB1, KLC2, OBSL1,
FGFR4, RP11-206P5.2, RP11-146E13.5, NALF2, NR5A1, AIFM3, TMEM278, SORT1, LACTBL1, SSTR5, H1-9P, ETV5, KDELR1, CARM1, PHLDA3, FARP1, G6PC3, PCDHB2, RP11-496I2.5, CHCHD2P1, CDR2, RP11-344E13.1, SLC12A2, TMEM59L, MTCL1,
MAPK3, AC009336.19, MAPK15, HEY1, CABIN1, SRC, PCBP4, CPSF4L, FBXO41, B4GALNT3, NCDN, CBARP, SBK2, PTCHD4, RAB36, EIF3C, CTB-50L17.10, RHPN1, TMEM221, TRPC4AP, CS, SNRPB, NT5DC2, OTX1, LAD1,
VAX2, CLIC1, ZNF48, SEMA3B, TTLL4, CRLF1, SFXN3, CTNND2, RP11-262H14.5, POU4F1, PIP5K1C, SLC75A1, PAQR8, RP13-395E19.2, DCTN1, TAGLN3, RPS2, GPR35, FDXR, SYNJ2, ARID3A, FAM171A2, PLK1, ANO9, RMI2,
COLGALT2, DQX1, RANGAP1, BICC1, ISM2, FRAS1, UBE2Z, PCDHGC5, CASKIN1, PLIN3, RP11-179H18.5, WWTR1, THAP4, HNF1B, CYB5B, SMYD5, CACNA2D4, PPP2R1A, NOL4L, UBFD1, DAB2IP, SLC52A2, PRAG1, MARCKSL1, CCL20,
MIER2, NAT14, RBBP8NL, MADCAM1, AP000350.7, SPATA2, STK25, AEN, TRIM47, CCDC116, SMPD4, PHLDB1, DBN1, IMPDH1P4, TM9SF4, ARHGEF17, GIPC1, KAAG1, LRRC8E, GALR2, SLC35B2, REEP2, NCOA5, POLR3D, LGALS3BP,
SMARCA4, SPATS2L, CANT1, RABEP2, TOX3, ZNF668, ADAP1, TGFBR2, TMEM51, EPHA10, TTYH1, EPPK1, DDX27, MAPRE1, CCDC74B, CCDC9B, BMP4, CEP131, STMN3, CTD-2542C24.14, HUNK, EPB41L1, AL034550.1, EEF1B2, LIMK1,
PPP4C, ATP1A1, SEPTIN2, RSL1D1, EVC, GDPD5, SLC1A5, ARFGAP1, ZNF580, LRP11, BAX, RPLP1, TGIF2, FOXK2, TBC1D10B, SLC16A3, COL9A3, PSMB5, TOMM20, HM13, RNF44, CX3CL1, ADRA2C, EVPL, RHBDF1,
ABCC1, KCNH3, ATP11A, SH3GL1, SEMA4F, TBCB, ZFP69B, TLCD3A, CNTNAP5, TMEM201, MAGEE1, EPHB3, LGR5, P3H4, TMEM184B, SOX8, HSP90AB1, SNX18P12, VIL1, GMPR2, ZNF581, NUCLEOLIN, RP11-1281K21.1, KAZALD1, SLC39A4,
FSCN2, COL9A2, BCAR1, MNX1, PRMT2IP, OLA1, PAQR4, SLC22A31, PLXNB2, STK32C, ABCC10, ELAVL1, FHOD1, GJC2, OR10Q1, KLF2P1, TOMM34, RASGRF2, PTPRN2, IGLVIVOR22-1, NOMO1, AXIN1, PDLIM7, RP11-328P23.3, ENTREP3

Transcription factor: SOX9 (SRY-box transcription factor 9)
